ZBTB24 (zinc finger and BTB domain containing 24)
Homo sapiens, ChEA3 tissue library, adipose

Content: genes co-expressed with the factor in samples of this tissue

Co-expressed genes (300):
TAF2, XPO4, USP45, EXOC8, ZZZ3, MIB1, TOGARAM1, G3BP1, WASHC4, PRKD3, FNDC3A, LRRC58, CDC27, PTAR1, RLIM, PDS5A, TRPM7, ZNF280C, CCNT1, SMARCAD1, ZNF623, TGS1, ACAP2, USP38, MPHOSPH9,
FKTN, LIN54, ITCH, TPP2, SOCS4, DCAF17, SRFBP1, DIS3, LTN1, ZBTB11, CAND1, SKIC3, UTP20, UBE4A, TEX10, DNAJC13, ANKIB1, RBM12, RAB3GAP2, ZNF776, APPBP2, KLHL28, SETX, INTS2, HEATR1,
ZKSCAN5, PHF20L1, N4BP2, ANKRD13C, DIP2B, ZNF148, DPY19L3, SLC26A2, ZNF644, SPG11, MTAP, XIAP, CHM, FEM1C, ZNF451, SPAST, ZNF81, ERCC6L2, ARHGAP12, ZDBF2, ZMYM1, KIAA1586, NAA25, ZBTB38, DMXL1,
ZBTB41, STAM2, ATG2B, AVL9, TRAF6, PRPF40A, TRIP12, OTULIN, ATM, EDEM3, HAUS6, UBE3A, FBXO28, CLOCK, ARFGEF2, REV3L, BLTP3B, ZC3H12C, AP1G1, ATP11C, HECTD1, UTP23, DHX8, TASOR2, SMAD5,
PPIP5K2, VIRMA, NPAT, TMED8, POGK, NOC3L, SOCS6, BTBD7, PPP2R3A, ZNF800, ZNF484, CHML, KIDINS220, XPR1, RB1CC1, ZXDB, PIK3C2A, KDM5A, RBAK, THAP6, APPL1, AFF4, FBXO30, CLTC, INIP,
RIF1, USP46, ICE1, LARP1B, KIAA0586, ZNF292, ZNF354C, ANKRD28, STYX, ANAPC1, IBTK, SLC30A9, EIF2AK4, RIMOC1, GTF3C4, PUS7L, ADAM17, YES1, CAMSAP2, MSH6, USO1, TNKS, ASB7, PWWP2A, DNAJC16,
MRPS30, TMEM65, MTREX, CARNMT1, ATL3, RELCH, ZNF12, SBNO1, ZFR, DOCK7, TMEM33, PIBF1, DZIP3, CHIC1, BDP1, ZNF587B, XRN1, BCLAF1, PPAT, MED13, PRDM5, JMY, GSTCD, ZNF260, HYCC1,
TUBGCP5, ZNF17, SSR1, GEN1, RAPGEF6, CACUL1, ZBTB21, FNIP1, EFR3A, DENND1B, PAQR3, MTPAP, AKAP10, MIA3, CLCN3, KLHL9, ALS2, LMBRD2, FRS2, DNAJC24, REST, ZNF614, TMEM106B, SNX14, TMEM181,
DYNC2H1, GTPBP10, PCNX1, GALNT4, MTDH, TRIM23, TYW5, NSUN3, SMU1, SLC35F5, GMPS, ZC3HAV1L, SRPK2, GUF1, RNMT, HCFC2, ZNF780B, PTPDC1, QTRT2, MKLN1, ATP11B, TBL1XR1, MED17, POLK, G2E3,
FANCM, ZNF639, ZNF708, TRAPPC11, UTP25, ZRANB3, AP4E1, MFAP3, SNX30, PIKFYVE, DNAJC3, MDN1, TNPO3, OSBPL8, PLEKHA8, ZNF654, RC3H2, ARL5A, RGS17, UBR1, TASOR, MAP3K2, BBX, ADNP2, CPD,
ZNF486, VPS13A, UHMK1, NEK1, CYP20A1, ZFYVE16, UBR5, ZNF770, ZNF616, TMTC3, BRWD1, ZNF626, CDK13, UGGT2, CDK17, APLF, SEC23IP, BMP2K, ZBTB6, GAPVD1, KLHL11, TRMT5, ARHGAP5, ZBED6, RP11-526D8.11,
FBXO38, KDM4C, ZNF597, PPP6R3, SLK, ROBO1, FBXO34, MTBP, NUP50, RANBP2, TTC21B, MAN2A1, PHACTR2, AKAP11, ARID4B, ZNF542P, ZNF697, CPLANE1, DCP2, AQR, ZNF841, BACH1, PAFAH1B2, UBA6, ZNF197
